Human Phenotype Ontology
Organism: Homo sapiens
Source: Enrichr
Each entry lists genes associated with a phenotype.

G6PC1, MUC1, PFKM, PRPS1, HPRT1, UMOD, HNF1B, SLC37A4 (Gout (HP:0001997))
INF2, BAG3, TYROBP, MOCS1, MOCS2, TREM2, NDRG1, FIG4 (Axonal loss (HP:0003447))
MLH1, ERBB2, MSH6, NF2, TSC2, TSC1, MSH2, PMS2 (Ependymoma (HP:0002888))
MECP2, CDKL5, HLCS, NRXN1, SUCLG1, TCF4, FBP1, CPLANE1 (Hyperventilation (HP:0002883))
GPSM2, RXYLT1, B3GALNT2, FKRP, POMT1, POMT2, LAMA1, POMGNT1 (Cerebellar dysplasia (HP:0007033))
CLN5, CLN3, DNAJC5, TPP1, CLN8, KCTD7, NDRG1, CLN6 (Intracellular accumulation of autofluorescent lipopigment storage material (HP:0003204))
LMBRD1, IL1RN, NLRP12, NCF4, NLRP3, ORAI1, CD40LG, ITK (Stomatitis (HP:0010280))
ADAMTSL2, TBX15, HSPG2, ESCO2, MMP2, TUBB3, FLNA, PRG4 (Wrist flexion contracture (HP:0001239))
COL18A1, COL2A1, VCAN, CRB1, COL9A2, COL11A1, NR2E3, P3H2 (Vitreoretinal degeneration (HP:0000655))
DDR2, COL2A1, GALNS, GLB1, IDUA, MMP2, FLNB, RMRP (Cervical subluxation (HP:0003308))
CERKL, RPGRIP1, RP1, IMPDH1, CLRN1, NR2E3, AIPL1, RP9 (Absent rod-and cone-mediated responses on ERG (HP:0007688))
SPAST, NIPA1, PLP1, ATL1, SPG7, SPG11, SOD1, WASHC5 (Atrophy/Degeneration involving the corticospinal tracts (HP:0007372))
CCDC39, DNAAF3, NME8, ODAD1, DNAAF5, DNAAF1, DNAL1, DNAAF11 (Dynein arm defect of respiratory motile cilia (HP:0012255))
MYLK2, HDAC4, CAV3, PTPN11, TAB2, NKX2-5, MYH7, CEP57 (Subaortic stenosis (HP:0001682))
ADAMTSL2, MYH3, TNNT3, TPM2, TNNI2, ERF, FBN1, HDAC8 (Round ear (HP:0100830))
CHRM3, SALL1, DKC1, SRCAP, HPSE2, RIN2, PLEC, H19 (Urethral obstruction (HP:0000796))
MSR1, AR, RNASEL, KLF6, IGHV4-34, BRCA2, MAD1L1, TP53 (Prostate neoplasm (HP:0100787))
ASXL1, COMP, GALNS, GLB1, MYH3, TNNT3, TPM2, TNNI2 (Ulnar deviation of the wrist (HP:0003049))
SPAST, NIPA1, PLP1, ATL1, SPG7, SPG11, SOD1, WASHC5 (Degeneration of the lateral corticospinal tracts (HP:0002314))
SPAST, OPA1, MPZ, EIF4G1, NIPA1, PMP22, ATL1, WASHC5 (Termporal pattern (HP:0011008))
OAT, RBP3, CNBP, ADAMTS18, OFD1, NF2, CHMP4B, IMPG2 (Posterior subcapsular cataract (HP:0007787))
PROP1, GLUD1, INSR, POMC, SLC16A1, ABCC8, HADH, GCK (Hypoglycemic seizures (HP:0002173))
LMNA, COL1A1, COL5A2, PLOD1, COL5A1, ADAMTS2, SERPINH1, ZMPSTE24 (Premature rupture of membranes (HP:0001788))
CANT1, NPR2, ABCC9, MMP2, FGFR1, FBN1, FGFR2, ADAMTS10 (Broad metatarsal (HP:0001783))
CDKN1C, NEK1, COL10A1, PTH1R, SBDS, RMRP, TMEM165, RUNX2 (Metaphyseal dysplasia (HP:0100255))
KIF22, WDR19, B3GAT3, FLNA, IFT122, HOXD13, B3GALT6, FGFR2 (Broad distal phalanx of finger (HP:0009836))
EGR2, KCNJ10, CTDP1, MPZ, GDAP1, HK1, SOX10, FIG4 (Peripheral hypomyelination (HP:0007182))
LMNA, IFT43, NOTCH2, NPR2, FLNB, IFT122, B3GALT6, ZMPSTE24 (Short nail (HP:0001799))
KBTBD13, ACTA1, RYR1, TNNT1, TPM3, TPM2, CFL2, NEB (Nemaline bodies (HP:0003798))
CREBBP, MED12, SNRPN, WRN, NDN, STAMBP, UBE2A, UBR1 (Abnormal hair whorl (HP:0010721))
INSR, LHCGR, ESCO2, CYP11B1, AKT1, FGFR1, GNAS, PTEN (Enlarged penis (HP:0000040))
HMGCL, AGK, ATP5F1E, SERAC1, POLG, TMEM70, DNAJC19, ATPAF2 (3-Methylglutaconic aciduria (HP:0003535))
SLC34A3, CYP27B1, VDR, CLCN5, CYP2R1, AKT1, FBN1, ADAMTS10 (Thin bony cortex (HP:0002753))
COL2A1, NSDHL, CUL7, WNT7A, ERCC8, ERCC6, WNT3, POC1A (Hypoplastic pelvis (HP:0008839))
ADAMTSL2, GNPTAB, IDUA, TRIM37, PLOD3, GUSB, RMRP, SLC17A5 (J-shaped sella turcica (HP:0002680))
NOTCH2, ATRX, CTSK, FLNA, TRIM37, COL11A1, DNAI1, RUNX2 (Absent frontal sinuses (HP:0002688))
LMNA, GJA1, FGF10, LMBR1, MEGF8, FGFR3, BMPR1B, FGFR2 (Aplasia involving bones of the upper limbs (HP:0009823))
LMNA, GJA1, FGF10, LMBR1, MEGF8, FGFR3, BMPR1B, FGFR2 (Aplasia involving bones of the extremities (HP:0009825))
COMP, GNPTAB, KIF22, SALL4, DYM, RBM8A, TRPV4, EIF2AK3 (Carpal bone hypoplasia (HP:0001498))
HDAC6, RNU4ATAC, RPS19, FLNB, LBR, SOX9, B3GALT6, ATR (11 pairs of ribs (HP:0000878))
